Relations of Homo sapiens EMC2 in curated interaction databases, through Pathway Commons

EMC2 interacts with AARS1 (BioGRID) [PMID 27342126]; ABCF1 (IntAct/BioGRID) [PMID 26496610]; ACAD9 (BioGRID) [PMID 27342126]; ACADVL (BioGRID) [PMID 27342126]; ACSL3 (BioGRID) [PMID 27342126]; ADARB2 (IntAct/BioGRID) [PMID 26496610]; AGL (BioGRID) [PMID 27342126]; AGPS (IntAct/BioGRID) [PMID 26496610, 31536960]; AHCY (BioGRID) [PMID 27342126]; AHNAK (BioGRID) [PMID 27342126]; ALDH7A1 (BioGRID) [PMID 27342126]; ALPP (BioGRID) [PMID 27342126]; ANXA1 (BioGRID) [PMID 27342126]; ANXA5 (BioGRID) [PMID 27342126]; AP3S1 (IntAct/BioGRID) [PMID 26496610]; APOE (BioGRID) [PMID 31536960]; APOO (BioGRID) [PMID 27342126]; APRT (BioGRID) [PMID 27342126]; ASCC2 (IntAct/BioGRID) [PMID 26496610]; ASPH (BioGRID) [PMID 31536960]; ATF1 (BioGRID) [PMID 26496610]; ATIC (BioGRID) [PMID 27342126]; ATP13A1 (BioGRID) [PMID 27342126]; ATP1A1 (BioGRID) [PMID 27342126]; ATP2A1 (BioGRID) [PMID 34079125].
EMC2 interacts with ATP2A2 (BioGRID) [PMID 27342126]; ATP2B1 (BioGRID) [PMID 27342126]; ATP2C1 (BioGRID) [PMID 27342126]; ATP5F1A (BioGRID) [PMID 27342126]; ATP5F1B (BioGRID) [PMID 27342126, 31536960]; ATP5PB (IntAct/BioGRID) [PMID 26496610]; ATP6V0A1 (BioGRID) [PMID 27342126]; ATP6V1B2 (BioGRID) [PMID 31536960]; B3GLCT (IntAct/BioGRID) [PMID 26496610]; BASP1 (BioGRID) [PMID 27342126]; BCKDHA (BioGRID) [PMID 31536960]; BIRC3 (BioGRID) [PMID 30948266]; BMI1 (IntAct) [PMID 34316702]; C17orf49 (IntAct/BioGRID) [PMID 26496610]; C19orf47 (IntAct/BioGRID) [PMID 26496610]; CA9 (BioGRID) [PMID 28692057]; CALR (BioGRID) [PMID 27342126]; CANX (IntAct/BioGRID) [PMID 27342126, 29568061, 31536960]; CCAR1 (IntAct/BioGRID) [PMID 26496610]; CCDC124 (IntAct/BioGRID) [PMID 26496610]; CCDC33 (BioGRID) [PMID 25416956]; CCDC47 (BioGRID) [PMID 27342126, 35271311]; CCDC6 (BioGRID) [PMID 35384245]; CCDC8 (BioGRID) [PMID 24711643]; CD109 (BioGRID) [PMID 27342126].
EMC2 interacts with CD2BP2 (IntAct/BioGRID) [PMID 26496610]; CDC42 (BioGRID) [PMID 31871319]; CDK7 (BioGRID) [PMID 36042349]; CFTR (IntAct/BioGRID) [PMID 17110338, 36012204]; CHCHD2 (BioGRID) [PMID 27342126]; CHERP (IntAct/BioGRID) [PMID 26496610]; CIB2 (IntAct/BioGRID) [PMID 22119785]; CKAP4 (IntAct/BioGRID) [PMID 26496610, 27342126]; CKMT1A (BioGRID) [PMID 27342126]; CKMT1B (BioGRID) [PMID 27342126]; CLEC4D (BioGRID) [PMID 34709727]; CLEC4E (BioGRID) [PMID 34709727]; COPA (BioGRID) [PMID 35271311]; COPB2 (BioGRID) [PMID 27342126]; COQ9 (BioGRID) [PMID 27499296]; CORO1C (BioGRID) [PMID 31536960]; COX4I1 (BioGRID) [PMID 27342126]; CPS1 (BioGRID) [PMID 27342126]; CPSF7 (BioGRID) [PMID 33961781]; CPT1A (BioGRID) [PMID 31536960]; CSGALNACT2 (BioGRID) [PMID 33961781]; CTR9 (BioGRID) [PMID 27342126]; CYB5B (BioGRID) [PMID 27342126, 31536960]; CYC1 (BioGRID) [PMID 27342126, 31536960]; DBT (BioGRID) [PMID 27342126].
EMC2 interacts with DDOST (BioGRID) [PMID 27342126, 35271311]; DDX28 (IntAct/BioGRID) [PMID 26496610]; DDX46 (BioGRID) [PMID 27342126]; DERL1 (BioGRID) [PMID 34079125]; DERL2 (IntAct/BioGRID) [PMID 22119785]; DLD (BioGRID) [PMID 27342126]; DNAJB11 (BioGRID) [PMID 33957083]; DNAJC1 (BioGRID) [PMID 33957083]; DNAJC14 (BioGRID) [PMID 33957083]; DNAJC16 (BioGRID) [PMID 33957083]; DNAJC22 (BioGRID) [PMID 33957083]; DNAJC25 (BioGRID) [PMID 33957083]; DNAJC3 (BioGRID) [PMID 33957083]; DNAJC30 (BioGRID) [PMID 33957083]; DNAJC8 (IntAct/BioGRID) [PMID 26496610]; EDEM3 (BioGRID) [PMID 28366632]; EEF2 (BioGRID) [PMID 31536960]; EFTUD2 (BioGRID) [PMID 28515276]; EMC1 (IntAct/BioGRID) [PMID 22119785, 26186194, 26496610, 27342126, 28514442, 32439656 and 2 more]; EMC10 (IntAct/BioGRID) [PMID 22119785, 26186194, 26496610, 27342126, 28514442, 32439656 and 2 more]; EMC3 (IntAct/BioGRID) [PMID 22119785, 26186194, 26496610, 27342126, 28514442, 32439656 and 2 more]; EMC4 (IntAct/BioGRID) [PMID 22119785, 26186194, 26496610, 27342126, 28514442, 31536960 and 3 more]; EMC6 (IntAct/BioGRID) [PMID 22119785, 27342126, 28514442, 32439656, 33961781]; EMC7 (IntAct/BioGRID) [PMID 22119785, 26186194, 26496610, 27342126, 28514442, 32439656 and 2 more]; EMC8 (IntAct/BioGRID/HPRD) [PMID 16189514, 22119785, 25416956, 26186194, 26496610, 27342126 and 7 more].
EMC2 interacts with EMC9 (IntAct/BioGRID/HPRD) [PMID 16189514, 22119785, 25416956, 26186194, 27342126, 28514442 and 4 more]; EMG1 (IntAct/BioGRID) [PMID 26496610]; ENO1 (BioGRID) [PMID 27342126]; EPHX1 (BioGRID) [PMID 27342126]; EPRS1 (BioGRID) [PMID 27342126]; ERGIC2 (BioGRID) [PMID 34079125]; ERMP1 (BioGRID) [PMID 27342126]; ESR2 (BioGRID) [PMID 29509190]; ESYT1 (BioGRID) [PMID 27342126]; EVC2 (IntAct/BioGRID) [PMID 26638075]; EXTL2 (BioGRID) [PMID 27342126]; FAF2 (BioGRID) [PMID 27342126]; FANCD2 (IntAct/BioGRID) [PMID 26496610]; FBXO6 (BioGRID) [PMID 22268729, 33961781]; FIS1 (BioGRID) [PMID 32877691]; FKBP10 (BioGRID) [PMID 27342126]; FKBP8 (BioGRID) [PMID 32877691]; FUS (IntAct/BioGRID) [PMID 26496610]; GALNT2 (BioGRID) [PMID 27342126]; GANAB (BioGRID) [PMID 27342126]; GAPDH (BioGRID) [PMID 27342126]; GARS1 (BioGRID) [PMID 27342126]; GDI2 (BioGRID) [PMID 27342126]; GHITM (BioGRID) [PMID 33961781]; GOSR2 (BioGRID) [PMID 27342126].
EMC2 interacts with GPI (BioGRID) [PMID 27342126]; GPX8 (BioGRID) [PMID 27342126]; GYS1 (BioGRID) [PMID 27342126]; HACD3 (BioGRID) [PMID 31536960]; HADHA (BioGRID) [PMID 31536960]; HADHB (BioGRID) [PMID 27342126, 31536960]; HAX1 (BioGRID) [PMID 32877691]; HDGFL2 (IntAct/BioGRID) [PMID 26496610]; HELLS (IntAct/BioGRID) [PMID 26496610]; HLA-A (BioGRID) [PMID 27342126]; HLA-C (BioGRID) [PMID 27342126]; HLA-DRB5 (BioGRID) [PMID 33961781]; HLTF (IntAct/BioGRID) [PMID 26496610]; HMGA1 (IntAct/BioGRID) [PMID 26496610]; HMGB1 (BioGRID) [PMID 27342126]; HMOX2 (BioGRID) [PMID 31536960]; HNF4A (BIND) [PMID 14988562]; HNRNPA2B1 (IntAct/BioGRID) [PMID 26496610]; HNRNPAB (IntAct/BioGRID) [PMID 26496610]; HSCB (IntAct/BioGRID) [PMID 28380382]; HSD17B4 (BioGRID) [PMID 31536960]; HSP90B1 (BioGRID) [PMID 27342126, 32296183]; HSPA4 (BioGRID) [PMID 27342126]; HSPA5 (BioGRID) [PMID 33957083]; HSPH1 (BioGRID) [PMID 27342126].
EMC2 interacts with IKZF3 (IntAct/BioGRID) [PMID 25416956]; IMPDH1 (IntAct/BioGRID) [PMID 26496610]; IMPDH2 (IntAct/BioGRID) [PMID 26496610, 27342126]; INSR (IntAct/BioGRID) [PMID 35384245]; ITGB1 (BioGRID) [PMID 27342126]; IWS1 (BioGRID) [PMID 27342126]; KARS1 (BioGRID) [PMID 27342126]; KLHL20 (BioGRID) [PMID 33961781]; KTN1 (IntAct/BioGRID) [PMID 26496610]; L1CAM (BioGRID) [PMID 27342126]; LACTB (BioGRID) [PMID 31536960]; LAMP1 (IntAct/BioGRID) [PMID 29568061]; LIG3 (IntAct/BioGRID) [PMID 26496610]; LMAN1 (BioGRID) [PMID 27342126]; LMAN2 (BioGRID) [PMID 27342126]; LMBR1L (BioGRID) [PMID 31073040]; LMNA (IntAct/BioGRID) [PMID 29568061]; LONP1 (BioGRID) [PMID 27342126, 31536960]; LPAR1 (BioGRID) [PMID 33961781]; LRPPRC (BioGRID) [PMID 31536960]; LRRC59 (IntAct/BioGRID) [PMID 26496610, 31536960]; MAP3K20 (IntAct/BioGRID) [PMID 26496610]; MAP4 (BioGRID) [PMID 27342126]; MAPT (IntAct) [PMID 35063084]; MARCHF5 (BioGRID) [PMID 32877691].
EMC2 interacts with MBOAT7 (BioGRID) [PMID 27342126]; MCCC2 (BioGRID) [PMID 27342126]; MDH1 (BioGRID) [PMID 27342126]; MDH2 (BioGRID) [PMID 27342126]; MED1 (IntAct/BioGRID) [PMID 26496610]; MED14 (IntAct/BioGRID) [PMID 26496610]; MED16 (IntAct/BioGRID) [PMID 26496610]; MED17 (IntAct/BioGRID) [PMID 26496610]; MED24 (IntAct/BioGRID) [PMID 26496610]; MGST1 (BioGRID) [PMID 27342126]; MME (BioGRID) [PMID 27342126]; MMGT1 (IntAct/BioGRID) [PMID 22119785, 26186194, 26496610, 27342126, 28514442, 32439656 and 2 more]; MMP15 (BioGRID) [PMID 27342126]; MRM1 (IntAct/BioGRID) [PMID 26496610]; MRPL24 (BioGRID) [PMID 27342126]; MRPL3 (BioGRID) [PMID 27342126]; MRPL40 (BioGRID) [PMID 27342126]; MRPL46 (BioGRID) [PMID 27342126]; MRPS9 (IntAct/BioGRID) [PMID 26496610]; MSLN (BioGRID) [PMID 27342126]; MTCH2 (BioGRID) [PMID 31536960]; MYOF (BioGRID) [PMID 27342126]; NADSYN1 (BioGRID) [PMID 33961781]; NCAPD3 (IntAct) [PMID 29028794]; NCLN (BioGRID) [PMID 35271311].
EMC2 interacts with NDUFA8 (BioGRID) [PMID 31536960]; NDUFB8 (BioGRID) [PMID 31536960]; NDUFS1 (BioGRID) [PMID 27342126, 31536960]; NDUFS2 (BioGRID) [PMID 27342126]; NDUFS3 (BioGRID) [PMID 31536960]; NDUFS7 (BioGRID) [PMID 31536960]; NDUFS8 (BioGRID) [PMID 31536960]; NDUFV1 (BioGRID) [PMID 31536960]; NDUFV2 (BioGRID) [PMID 31536960]; NME1 (BioGRID) [PMID 27342126]; NME2 (BioGRID) [PMID 27342126]; NNT (BioGRID) [PMID 31536960]; NOP56 (BioGRID) [PMID 27342126]; NOP58 (BioGRID) [PMID 27342126]; NOPCHAP1 (IntAct/BioGRID) [PMID 26496610]; NPC1 (BioGRID) [PMID 33144569]; NSDHL (BioGRID) [PMID 27342126]; NSRP1 (IntAct/BioGRID) [PMID 26496610]; NTRK1 (BioGRID) [PMID 25921289]; OGDH (BioGRID) [PMID 31536960]; OST4 (BioGRID) [PMID 35271311]; OTULINL (BioGRID) [PMID 31056421]; P2RY6 (IntAct/BioGRID) [PMID 30833792]; P4HA1 (BioGRID) [PMID 31536960]; PAF1 (BioGRID) [PMID 27342126].
EMC2 interacts with PAICS (BioGRID) [PMID 27342126]; PAIP1 (BioGRID) [PMID 27342126]; PCDHB12 (IntAct/BioGRID) [PMID 32296183]; PCF11 (IntAct/BioGRID) [PMID 26496610]; PCK2 (BioGRID) [PMID 27342126]; PCM1 (BioGRID) [PMID 35384245]; PCNP (IntAct/BioGRID) [PMID 26496610]; PDHA1 (BioGRID) [PMID 31536960]; PDHB (BioGRID) [PMID 27342126, 31536960]; PFAS (BioGRID) [PMID 27342126]; PFKM (BioGRID) [PMID 27342126]; PGK1 (BioGRID) [PMID 27342126]; PGM1 (BioGRID) [PMID 27342126]; PGRMC1 (BioGRID) [PMID 35271311]; PHB1 (IntAct/BioGRID) [PMID 26496610, 27342126, 31536960]; PHB2 (IntAct/BioGRID) [PMID 26496610, 31536960]; PHF5A (IntAct/BioGRID) [PMID 26496610]; PKM (BioGRID) [PMID 27342126]; PLEKHA4 (BioGRID) [PMID 31091453]; PLOD1 (BioGRID) [PMID 27342126]; PLOD2 (BioGRID) [PMID 27342126]; PLOD3 (BioGRID) [PMID 27342126]; POLB (IntAct/BioGRID) [PMID 26496610]; POR (BioGRID) [PMID 27342126, 31536960]; PPIL4 (IntAct/BioGRID) [PMID 26496610].
EMC2 interacts with PRKDC (BioGRID) [PMID 27342126]; PRPF40A (BioGRID) [PMID 27342126]; PSEN1 (IntAct/BioGRID) [PMID 25959826]; PSMC5 (BioGRID) [PMID 27342126]; PSMD1 (BioGRID) [PMID 27342126]; PTPN1 (BioGRID) [PMID 32877691]; PUF60 (BioGRID) [PMID 27342126]; PYGB (BioGRID) [PMID 27342126]; PYGL (BioGRID) [PMID 27342126]; PYM1 (IntAct/BioGRID) [PMID 26496610]; RAB10 (BioGRID) [PMID 27342126]; RAB1B (BioGRID) [PMID 27342126]; RAB7A (BioGRID) [PMID 34432599]; RABL6 (IntAct/BioGRID) [PMID 26496610]; RAC1 (BioGRID) [PMID 31871319]; RAC2 (BioGRID) [PMID 31871319]; RAC3 (BioGRID) [PMID 31871319]; RALB (IntAct/BioGRID) [PMID 31980649]; RANBP2 (BioGRID) [PMID 27342126]; RANGAP1 (BioGRID) [PMID 27342126]; RAP1B (BioGRID) [PMID 27342126]; RB1CC1 (BioGRID) [PMID 34226595]; RBM10 (IntAct/BioGRID) [PMID 26496610]; RBM17 (IntAct/BioGRID) [PMID 26496610]; RBM25 (BioGRID) [PMID 27342126].
EMC2 interacts with RBM5 (IntAct/BioGRID) [PMID 26496610]; RBM6 (IntAct/BioGRID) [PMID 26496610]; RCN2 (BioGRID) [PMID 31536960]; RET (IntAct/BioGRID) [PMID 35384245]; RFC1 (IntAct/BioGRID) [PMID 26496610]; RHOA (BioGRID) [PMID 27342126, 31871319]; RHOB (BioGRID) [PMID 27342126]; RHOC (BioGRID) [PMID 31871319]; RHOD (BioGRID) [PMID 31871319]; RHOF (BioGRID) [PMID 31871319]; RHOG (BioGRID) [PMID 31871319]; RHOH (BioGRID) [PMID 31871319]; RHOT2 (BioGRID) [PMID 32877691]; RHOU (BioGRID) [PMID 26598620]; RIOK1 (IntAct/BioGRID) [PMID 26496610]; RMDN3 (BioGRID) [PMID 32877691]; RND2 (BioGRID) [PMID 31871319]; RND3 (BioGRID) [PMID 31871319]; RPN1 (BioGRID) [PMID 27342126, 35271311]; RPN2 (BioGRID) [PMID 27342126, 35271311]; RRM1 (BioGRID) [PMID 27342126]; RSL1D1 (BioGRID) [PMID 27342126]; RTN4 (BioGRID) [PMID 27342126]; S1PR4 (BioGRID) [PMID 33961781]; SAFB2 (IntAct/BioGRID) [PMID 26496610].
EMC2 interacts with SCAF8 (IntAct/BioGRID) [PMID 26496610]; SCCPDH (BioGRID) [PMID 31536960]; SDHA (IntAct/BioGRID) [PMID 27342126, 29128334]; SEC61B (BioGRID) [PMID 32788342, 34079125]; SEC63 (BioGRID) [PMID 27342126, 33957083]; SERPINB6 (BioGRID) [PMID 27342126]; SF1 (IntAct/BioGRID) [PMID 26496610]; SF3A1 (IntAct/BioGRID) [PMID 26496610]; SF3A2 (IntAct/BioGRID) [PMID 26496610]; SF3A3 (IntAct/BioGRID) [PMID 26496610, 27342126]; SF3B1 (IntAct/BioGRID) [PMID 26496610, 27342126]; SF3B2 (IntAct/BioGRID) [PMID 26496610]; SF3B3 (BioGRID) [PMID 27342126]; SFXN1 (BioGRID) [PMID 27342126]; SH3BP5L (IntAct/BioGRID) [PMID 32296183]; SIRT6 (IntAct/BioGRID) [PMID 26496610]; SLC16A11 (IntAct) [PMID 28666119]; SLC18A1 (BioGRID) [PMID 26186194]; SLC25A13 (BioGRID) [PMID 27342126, 31536960]; SLC25A24 (BioGRID) [PMID 27342126, 31536960]; SLC25A46 (BioGRID) [PMID 32877691]; SLC28A2 (BioGRID) [PMID 33961781]; SLC2A1 (BioGRID) [PMID 27342126]; SLC3A2 (BioGRID) [PMID 27342126]; SPCS1 (BioGRID) [PMID 27342126].
EMC2 interacts with SPCS2 (BioGRID) [PMID 27342126]; SPG7 (IntAct/BioGRID) [PMID 26496610]; SPPL2B (BioGRID) [PMID 33961781]; SPRING1 (BioGRID) [PMID 33961781]; SPRTN (IntAct/BioGRID) [PMID 26496610]; SRSF1 (BioGRID) [PMID 27342126]; SS18L2 (IntAct/BioGRID) [PMID 32296183]; ST7 (BioGRID) [PMID 29395067]; STOML2 (BioGRID) [PMID 27342126]; STT3B (BioGRID) [PMID 27342126, 35271311]; SUB1 (BioGRID) [PMID 27342126]; SUPT5H (BioGRID) [PMID 27342126]; SYVN1 (BioGRID) [PMID 31056421]; TBL2 (IntAct/BioGRID) [PMID 26496610]; TCTN2 (IntAct/BioGRID) [PMID 26638075]; TCTN3 (IntAct/BioGRID) [PMID 26638075]; TFRC (BioGRID) [PMID 27342126, 34709727]; TGOLN2 (BioGRID) [PMID 35696571]; TMED10 (BioGRID) [PMID 27342126]; TMED2 (BioGRID) [PMID 27342126]; TMED4 (BioGRID) [PMID 27342126]; TMED9 (BioGRID) [PMID 27342126, 33961781]; TMEM17 (IntAct/BioGRID) [PMID 26638075]; TMEM171 (BioGRID) [PMID 33961781]; TMEM184A (BioGRID) [PMID 33961781].
EMC2 interacts with TMEM216 (IntAct/BioGRID) [PMID 26638075]; TMEM237 (IntAct/BioGRID) [PMID 26638075]; TMEM43 (BioGRID) [PMID 27342126]; TMEM67 (IntAct/BioGRID) [PMID 26638075]; TMEM79 (BioGRID) [PMID 33961781]; TMPRSS11B (BioGRID) [PMID 34709727]; TNFAIP1 (IntAct/BioGRID) [PMID 26496610]; TNFRSF1B (IntAct) [PMID 14743216]; TOMM5 (BioGRID) [PMID 31536960]; TRDN (IntAct/BioGRID) [PMID 28514442, 33961781]; TRIM67 (BioGRID) [PMID 36215168]; TRIR (IntAct/BioGRID) [PMID 26496610]; TSSC4 (IntAct/BioGRID) [PMID 26496610]; TUBB (BioGRID) [PMID 27342126]; TUBB2B (BioGRID) [PMID 27342126]; TUBB4A (BioGRID) [PMID 27342126]; TUBB4B (BioGRID) [PMID 27342126]; TUFM (BioGRID) [PMID 31536960]; UBAC2 (IntAct/BioGRID) [PMID 22119785]; UFSP2 (BioGRID) [PMID 33961781]; UGGT1 (BioGRID) [PMID 27342126]; UNC93B1 (IntAct/BioGRID) [PMID 30833792]; UQCRC1 (BioGRID) [PMID 27342126, 31536960]; UQCRC2 (BioGRID) [PMID 27342126, 31536960]; UQCRH (BioGRID) [PMID 31536960].
EMC2 interacts with VAPA (IntAct/BioGRID) [PMID 26496610, 35271311]; VCP (BioGRID) [PMID 27342126, 31536960]; VDAC2 (BioGRID) [PMID 31536960]; VIM (BioGRID) [PMID 27342126]; VPS35 (BioGRID) [PMID 27342126]; WDR77 (IntAct/BioGRID) [PMID 26496610]; XPC (IntAct/BioGRID) [PMID 26496610]; ZMAT3 (IntAct/BioGRID) [PMID 26496610]; ZMPSTE24 (BioGRID) [PMID 27342126]; ZNF581 (BioGRID) [PMID 33961781]; ZRANB1 (BioGRID) [PMID 35944360]; ZRSR2 (IntAct/BioGRID) [PMID 26496610].
EMC2 is in a complex with EMC1 (IntAct) [PMID 14681455, 29242231, 32439656, 32459176]; EMC10 (IntAct) [PMID 14681455, 29242231, 32439656, 32459176]; EMC3 (IntAct) [PMID 14681455, 29242231, 32439656, 32459176]; EMC4 (IntAct) [PMID 14681455, 29242231, 32439656, 32459176]; EMC6 (IntAct) [PMID 14681455, 29242231, 32439656, 32459176]; EMC7 (IntAct) [PMID 14681455, 29242231, 32439656, 32459176]; EMC8 (IntAct) [PMID 14681455, 29242231, 32439656, 32459176]; EMC9 (IntAct) [PMID 14681455, 29242231, 32439656, 32459176]; MMGT1 (IntAct) [PMID 14681455, 29242231, 32439656, 32459176].